Organism: Saccharomyces cerevisiae S288C
Source: Saccharomyces Genome Database phenotype annotations

Genes whose perturbation gives this phenotype (3):
- APN1 (DNA-(apurinic or apyrimidinic site) lyase APN1): null, classical genetics PMID:33770215
- RAD1 (ssDNA endodeoxyribonuclease RAD1): null, classical genetics PMID:33770215
- TRX1 (thioredoxin TRX1): null, classical genetics PMID:33770215

Phenotype: metal resistance: decreased (chromium(3+))
Parent terms: is a metal resistance: decreased
